amelogenesis imperfecta hypomaturation type 2A2
Mus musculus, Alliance of Genome Resources disease annotations

An amelogenesis imperfecta that has material basis in homozygous mutation in the matrix metalloproteinase-20 gene (MMP20).

Identifier: DOID:0110060
Synonyms: AI2A2; amelogenesis imperfecta hypomaturation type IIA2; amelogenesis imperfecta, pigmented hypomaturation type, 2; amelogenesis imperfecta type IIA2
Parent terms: is a autosomal recessive disease; is a Amelogenesis Imperfecta Hypomaturation Type
Evidence codes: IEA electronic annotation; TAS traceable author statement

Associated genes (1):
- Mmp20 (matrix metallopeptidase 20 (enamelysin)): implicated, TAS (Mmp20<tm1Jdb>) PMID:12393861 | implicated via orthology, IEA based on MMP20 (Hsa)
